# base-excision repair

Organism: Drosophila melanogaster
Source: Gene Ontology annotations
Aspect: biological process
Evidence codes: IBA biological aspect of ancestor; IDA direct assay; IEA electronic annotation; IMP mutant phenotype; ISS sequence or structural similarity

In base excision repair, an altered base is removed by a DNA glycosylase enzyme, followed by excision of the resulting sugar phosphate. The small gap left in the DNA helix is filled in by the sequential action of DNA polymerase and DNA ligase.

Genes annotated directly (7):
- XRCC1 (XRCC1): involved in, IEA; IBA
- RpLP0 (Ribosomal protein LP0): involved in, IDA PMID:8932386
- RecQ4 (RecQ4 helicase): involved in, IMP PMID:19572017
- Nthl1 (Nth-like DNA glycosylase 1): involved in, IEA
- Smug (Single-strand-selective monofunctional uracil-DNA glycosylase): involved in, IEA; ISS; IBA
- Fen1 (Flap endonuclease 1): involved in, IEA
- Ogg1 (8-oxoguanine DNA glycosylase): involved in, IDA PMID:24516391; IMP PMID:26119662; IEA

Genes annotated directly: involved in, IBA (4):
Xpac, RPA3, PNKP, Rrp1

Further genes annotated to more specific terms (3):
PolE1 Tdg PolD1

Identifier: GO:0006284
Synonyms: BER
Parent terms: is a DNA repair
Child terms with annotated genes: base-excision repair, AP site formation (3); base-excision repair, gap-filling (2)
